positive regulation of cell population proliferation (part 1 of 2)
Mus musculus, Gene Ontology annotations

Any process that activates or increases the rate or extent of cell proliferation.

Identifier: GO:0008284
Synonyms: up regulation of cell proliferation; up-regulation of cell proliferation; upregulation of cell proliferation
Parent terms: is a regulation of cell population proliferation; is a positive regulation of cellular process
Regulates: positively regulates cell population proliferation
Child terms with annotated genes: positive regulation of mesenchymal cell proliferation (37); positive regulation of skeletal muscle cell proliferation (5); positive regulation of osteoblast proliferation (15); positive regulation of cell proliferation by VEGF-activated platelet derived growth factor receptor signaling pathway (3); positive regulation of fibroblast proliferation (72); positive regulation of smooth muscle cell proliferation (121); positive regulation of epithelial cell proliferation (226); positive regulation of cardiac muscle cell proliferation (31); positive regulation of glial cell proliferation (29); positive regulation of growth plate cartilage chondrocyte proliferation (1); positive regulation of fat cell proliferation (4); positive regulation of leukocyte proliferation (173); positive regulation of hair follicle cell proliferation (1); positive regulation of cell proliferation in bone marrow (10); positive regulation of secondary heart field cardioblast proliferation (5); positive regulation of cell proliferation involved in kidney development (11); positive regulation of chondrocyte proliferation (10); positive regulation of trophectodermal cell proliferation (1); positive regulation of germ cell proliferation (3); positive regulation of mammary stem cell proliferation (1); positive regulation of cell proliferation involved in heart morphogenesis (5); positive regulation of neural precursor cell proliferation (72); positive regulation of myoblast proliferation (13); positive regulation of stem cell proliferation (35)
Aspect: biological process
Further genes annotated only to more specific terms: 480
Evidence codes: IBA biological aspect of ancestor; IDA direct assay; IEA electronic annotation; IGI genetic interaction; IMP mutant phenotype; IPI physical interaction; ISO sequence orthology; ISS sequence or structural similarity; NAS non-traceable author statement; TAS traceable author statement

Genes annotated directly (248):
- Actb: involved in, NAS PMID:29374058
- Actl6a (actin-like 6A): involved in, NAS PMID:29374058
- Actl6b: involved in, NAS PMID:29374058
- Adm: acts upstream of or within, IMP (positively regulates cell population proliferation) PMID:16537897
- Agtr1a: acts upstream of or within, IMP (positively regulates cell population proliferation) PMID:19508861 | involved in, ISO; IEA
- Aldh1a2: acts upstream of or within, IMP (positively regulates cell population proliferation) PMID:16368932
- Ang4: involved in, IMP PMID:17279775
- Areg: acts upstream of or within, IDA PMID:8702723 | involved in, IBA; ISO; IEA
- AY036118: acts upstream of or within, IDA PMID:11740862
- Bcl2: acts upstream of or within, IMP PMID:8084613 | involved in, IDA PMID:11983915; IEA; ISO
- Bcl2l1: acts upstream of or within, IDA (positively regulates cell population proliferation) PMID:17267035
- Bcl7a: involved in, NAS PMID:29374058
- Bcl7b: involved in, NAS PMID:29374058
- Bcl7c: involved in, NAS PMID:29374058
- Bicra: involved in, NAS PMID:29374058
- Bicral (BRD4 interacting chromatin remodeling complex associated protein like): involved in, NAS PMID:29374058
- Birc6: acts upstream of or within, IMP (positively regulates cell population proliferation) PMID:15887267
- Bmp4: acts upstream of or within, IMP PMID:18692041 | involved in, IMP (part of outflow tract septum morphogenesis) PMID:15070745; ISS; IBA; ISO; 1 more
- Brd9: involved in, NAS PMID:29374058
- Brk1: acts upstream of or within, IMP (positively regulates cell population proliferation) PMID:20861187
- Btc: acts upstream of or within, IGI with Apc (positively regulates cell population proliferation) PMID:18656477; IGI with Egfr (positively regulates cell population proliferation) PMID:18656477 | involved in, IBA
- Calcrl: acts upstream of or within, IMP (positively regulates cell population proliferation) PMID:16537897
- Carm1: acts upstream of or within, IMP (positively regulates cell population proliferation) PMID:19725955 | involved in, ISO
- Ccnd1: involved in, IGI with Apc (positively regulates cell population proliferation) PMID:15314168; ISO; IEA
- Cd248: acts upstream of or within, IMP (positively regulates cell population proliferation) PMID:20432232
- Cdca7l: acts upstream of or within, ISO PMID:15994933
- Cdk2: involved in, IDA PMID:23904268; IEA; ISO
- Cdkn1b: acts upstream of or within, IMP PMID:12759355
- Cib1: involved in, IMP PMID:17975111
- Cnbp: acts upstream of or within, IDA PMID:12706888
- Cnot6l: acts upstream of or within, IMP PMID:17452450 | involved in, IEA; ISO
- Cntf: acts upstream of or within, IGI with Egf PMID:15051883; IGI with Fgf2 PMID:15051883 | involved in, ISO
- Cntfr: acts upstream of or within, IGI with Ctf2 PMID:15051883 | involved in, IBA
- Col18a1: acts upstream of or within, IDA (positively regulates cell population proliferation) PMID:15188432
- Crip2: acts upstream of or within, IDA PMID:11740862
- Cripto: acts upstream of or within, ISO PMID:8006041
- Crlf1: involved in, IBA; IEA; ISO
- Csf1r: involved in, IMP PMID:8007983; IBA; IEA; ISO
- Csf2: acts upstream of or within, IDA (positively regulates cell population proliferation) PMID:10652277; IDA (positively regulates cell population proliferation) PMID:1350248 | involved in, IEA; ISO
- Csnk2a1: involved in, ISS
- Ctf2: acts upstream of or within, IGI with Egf (positively regulates cell population proliferation) PMID:15051883; IGI with Fgf2 (positively regulates cell population proliferation) PMID:15051883
- Ctnnb1: acts upstream of or within, IMP (positively regulates cell population proliferation) PMID:19690384 | involved in, IMP (part of outflow tract morphogenesis; occurs in outflow tract) PMID:12464179
- Cul4a: acts upstream of or within, IDA (positively regulates cell population proliferation) PMID:16467204
- Ddr2: acts upstream of or within, IMP PMID:11723120
- Dlg1: acts upstream of or within, IMP (positively regulates cell population proliferation) PMID:17435047
- Dll1: involved in, IMP PMID:22096075
- Dot1l: acts upstream of or within, ISO PMID:15851025
- E2f3: acts upstream of or within, IDA PMID:12893818
- Eapp: acts upstream of or within, ISO PMID:15716352
- Edn1: acts upstream of or within, IDA PMID:2542249 | involved in, ISO; IEA
- Edn3: acts upstream of or within, IDA (positively regulates cell population proliferation) PMID:11401406; ISO PMID:22897442
- Egf: acts upstream of or within, IDA PMID:14712229; IGI with Fgf2 PMID:15051883; IGI with Rbpj (positively regulates cell population proliferation) PMID:15509736; IDA PMID:15695332; 4 more | involved in, ISS; IBA; IEA; ISO
- Egfr: acts upstream of or within, IDA PMID:14712229; IGI with Apc (positively regulates cell population proliferation) PMID:18656477; IGI with Btc (positively regulates cell population proliferation) PMID:18656477; IGI with Egf PMID:7641815; 2 more | involved in, ISO
- Epgn: involved in, IBA; IEA; ISO
- Erbb4: involved in, ISS; IEA; ISO | acts upstream of or within, IDA PMID:20943952
- Ereg: involved in, IDA PMID:7706296; ISS; IBA; ISO; 1 more
- F2: acts upstream of or within, IGI with Serpine2 PMID:18398001
- Fgf1: acts upstream of or within, ISO | involved in, ISS; IBA; IEA; ISO
- Fgf10: acts upstream of or within, IDA (positively regulates cell population proliferation) PMID:14697353; IDA (positively regulates cell population proliferation) PMID:15199404; IDA (positively regulates cell population proliferation) PMID:9428423 | involved in, IBA
- Fgf17: acts upstream of or within, IDA PMID:10381577 | involved in, IBA; IEA
- Fgf18: acts upstream of or within, IMP (positively regulates cell population proliferation) PMID:17014841 | involved in, IBA; IEA
- Fgf2: acts upstream of or within, IGI with Egf (positively regulates cell population proliferation) PMID:15051883; IGI with Rbpj (positively regulates cell population proliferation) PMID:15509736; IGI with Notch1 (positively regulates cell population proliferation) PMID:15509736; IDA (positively regulates cell population proliferation) PMID:16141225; 2 more | involved in, IBA; ISO; IEA
- Fgf21: acts upstream of or within, IGI with Klb PMID:18187602; IGI with Fgfr1 PMID:18187602; IGI with Fgfr3 PMID:18187602 | involved in, IBA
- Fgf3: acts upstream of or within, IDA PMID:1376141; ISO | involved in, IBA; IEA
- Fgf4: acts upstream of or within, IGI with Fgf8 (positively regulates cell population proliferation) PMID:16245339; IDA PMID:17951031; ISO | involved in, IBA
- Fgf7: acts upstream of or within, IDA (positively regulates cell population proliferation) PMID:14697353; IDA (positively regulates cell population proliferation) PMID:15806171; IGI with Fgfbp1 (positively regulates cell population proliferation) PMID:15806171; ISO
- Fgf8: acts upstream of or within, IDA PMID:10381577; IGI with Fgf4 (positively regulates cell population proliferation) PMID:16245339; IMP (positively regulates cell population proliferation) PMID:16720880; IDA PMID:9463347 | involved in, IBA; IEA; ISO
- Fgf9: acts upstream of or within, IMP (positively regulates cell population proliferation) PMID:15229180; IDA PMID:16185683; IMP (positively regulates cell population proliferation) PMID:16778080; ISO | involved in, IBA; ISO
- Fgfbp1: acts upstream of or within, IGI with Fgf7 (positively regulates cell population proliferation) PMID:15806171
- Fgfr1: acts upstream of or within, IGI with Fgfr2 (positively regulates cell population proliferation) PMID:16778080; IGI with Fgf21 PMID:18187602; IGI with Klb PMID:18187602; IGI with UniProtKB:O95750 PMID:18187602; 3 more | involved in, IMP PMID:20410112; TAS PMID:22235191; IEA; IBA; 1 more
- Fgfr2: acts upstream of or within, IMP (positively regulates cell population proliferation) PMID:14530295; IMP (positively regulates cell population proliferation) PMID:15199404; IGI with Fgfr1 (positively regulates cell population proliferation) PMID:16778080; IGI with UniProtKB:O95750 PMID:18187602; 2 more | involved in, IMP PMID:20410112; IEA; IBA; ISO
- Fgfr3: acts upstream of or within, IGI with Fgf21 PMID:18187602; IGI with Klb PMID:18187602; IGI with UniProtKB:O95750 PMID:18187602; IGI with UniProtKB:P05230 PMID:18187602; 1 more | involved in, IEA; ISS; IBA; ISO
- Fgfr4: acts upstream of or within, IGI with UniProtKB:O95750 PMID:18187602; IGI with UniProtKB:P05230 PMID:18187602; ISO | involved in, IEA; ISS; IBA; ISO
- Flt3l: acts upstream of or within, IDA PMID:7505204 | involved in, IBA; IEA; ISO
- Flt4: acts upstream of or within, IGI with Vegfc PMID:9247316; ISO | involved in, IBA; IEA; ISO
- Fntb: acts upstream of or within, IMP (positively regulates cell population proliferation) PMID:15837621 | involved in, ISO
- Foxm1: acts upstream of or within, IMP (positively regulates cell population proliferation) PMID:15817462 | involved in, ISO
- Fzr1: involved in, IMP PMID:21241890
- Gab2: involved in, ISS
- Gas1: acts upstream of or within, IMP (positively regulates cell population proliferation) PMID:11456442
- Gcnt2: involved in, IMP PMID:21750175
- Gdnf: acts upstream of or within, ISO PMID:22897442
- Ghrh: involved in, IMP PMID:11773624; IEA; ISO
- Ghrhr: involved in, IMP PMID:11773624; IBA; IEA; ISO
- Gkn1: acts upstream of or within, IDA PMID:12851218
- Gli2: acts upstream of or within, IGI with Shh (positively regulates cell population proliferation) PMID:15496441; IMP (positively regulates cell population proliferation) PMID:15496441; IGI with Shh (positively regulates cell population proliferation) PMID:16054035; IGI with Shh (occurs in neural tube) PMID:19056373; 1 more
- Grn: involved in, IDA PMID:12524533
- Hbegf: acts upstream of or within, IDA PMID:8702723 | involved in, IBA
- Hcls1: involved in, IMP PMID:10713104
- Hdac1 (histone deacetylase 1): involved in, IGI with Hdac2 PMID:21093383; IEA; ISO
- Hdac2: involved in, IGI with Hdac1 PMID:21093383; ISO; IEA
- Hes1: acts upstream of or within, IMP (positively regulates cell population proliferation) PMID:16038893; IMP (positively regulates cell population proliferation) PMID:17426285 | involved in, IMP PMID:20122914
- Hilpda: involved in, IEA; ISS; ISO
- Hipk1: acts upstream of or within, IGI with Hipk2 (positively regulates cell population proliferation) PMID:16537918
- Hipk2: acts upstream of or within, IGI with Hipk2 (positively regulates cell population proliferation) PMID:16537918
- Hlx (H2.0-like homeobox): acts upstream of or within, IMP (positively regulates cell population proliferation) PMID:8557196
- Hmga2: acts upstream of or within, IMP (occurs in myenteric nerve plexus; positively regulates cell population proliferation) PMID:18957199; IMP (positively regulates cell population proliferation) PMID:7651535
- Hmx2: acts upstream of or within, IMP (positively regulates cell population proliferation) PMID:11748138
- Hoxa3: acts upstream of or within, IMP (positively regulates cell population proliferation) PMID:15714286
- Hpse2 (heparanase 2): acts upstream of or within, IMP (positively regulates cell population proliferation) PMID:25510506
- Hras: acts upstream of or within, IPI with Rapgef1 PMID:14712229; IDA (positively regulates cell population proliferation) PMID:16478791 | involved in, IBA; IEA; ISO
- Hsf4: acts upstream of or within, IGI with Hsf1 (positively regulates cell population proliferation) PMID:15483628; IMP (positively regulates cell population proliferation) PMID:15483628
- Icmt: acts upstream of or within, IMP (positively regulates cell population proliferation) PMID:14966563
- Id4: acts upstream of or within, IMP (positively regulates cell population proliferation) PMID:15469968; IMP (positively regulates cell population proliferation) PMID:15882580
- Igf1: acts upstream of or within, IGI with Irs2 (positively regulates cell population proliferation) PMID:17636024; IGI with Phip (positively regulates cell population proliferation) PMID:17636024 | involved in, IBA; IEA; ISO
- Ihh: acts upstream of or within, IMP (positively regulates cell population proliferation) PMID:16284117; IGI with Gli3 PMID:17191253; IMP PMID:17191253; IMP PMID:18582859
- Il11: acts upstream of or within, IDA (positively regulates cell population proliferation) PMID:7957045 | involved in, IBA; IEA; ISO
- Il11ra1: acts upstream of or within, IDA (positively regulates cell population proliferation) PMID:7957045 | involved in, IBA
- Il3: acts upstream of or within, IDA (positively regulates cell population proliferation) PMID:1350248; IGI with Kitl (positively regulates cell population proliferation) PMID:7690439; IDA (positively regulates cell population proliferation) PMID:7736574; IDA (positively regulates cell population proliferation) PMID:7957045 | involved in, ISO
- Il31ra: involved in, ISS; IBA; IEA; ISO
- Il34: involved in, IEA; IBA; ISO; ISS PMID:18467591
- Il4: acts upstream of or within, ISO | involved in, ISO
- Il6ra: involved in, IBA; ISO
- Il6st: acts upstream of or within, IGI with Ctf2 PMID:15051883 | involved in, IBA; IEA; ISO
- Ilk (integrin linked kinase): acts upstream of or within, IMP (positively regulates cell population proliferation) PMID:12835312 | involved in, ISO
- Insm1: acts upstream of or within, IMP (positively regulates cell population proliferation) PMID:25053427
- Irs2: acts upstream of or within, IMP (positively regulates cell population proliferation) PMID:12904469; IGI with Phip (positively regulates cell population proliferation) PMID:17636024; IGI with Igf1 (positively regulates cell population proliferation) PMID:17636024
- Isl1: acts upstream of or within, IDA (positively regulates cell population proliferation) PMID:15659653
- Itgb1: acts upstream of or within, IMP (positively regulates cell population proliferation) PMID:15056720
- Kdr: involved in, IBA; ISO; IEA
- Kif20b: involved in, IMP PMID:24173802; ISS; IEA; ISO
- Kit: acts upstream of or within, IGI with Kitl (positively regulates cell population proliferation) PMID:10620616; IGI with Nf1 (positively regulates cell population proliferation) PMID:10620616 | involved in, IBA; ISO; IEA
- Kitl: acts upstream of or within, IGI with Kit (positively regulates cell population proliferation) PMID:10620616; IGI with Nf1 (positively regulates cell population proliferation) PMID:10620616; IDA (positively regulates cell population proliferation) PMID:11401406; IGI with Nf1 (positively regulates cell population proliferation) PMID:11401406; 3 more | involved in, IBA; ISO; IEA
- Klb: acts upstream of or within, IGI with Fgf21 PMID:18187602; IGI with Fgfr1 PMID:18187602; IGI with Fgfr3 PMID:18187602
- Kras: acts upstream of or within, IGI with Nf1 (positively regulates cell population proliferation) PMID:15665300 | involved in, IBA
- Lif: acts upstream of or within, IMP (positively regulates cell population proliferation) PMID:1522892; ISO | involved in, IBA; IEA; ISO
- Lifr: acts upstream of or within, IGI with Cntfr PMID:15051883; ISO | involved in, IBA; IEA; ISO
- Lta: acts upstream of or within, TAS PMID:8171322
- Lyn: involved in, IMP PMID:10713104; IMP PMID:11435302
- Mab21l1: acts upstream of or within, IMP (positively regulates cell population proliferation) PMID:12642482
- Mab21l2: acts upstream of or within, IMP (positively regulates cell population proliferation) PMID:15385160
- Marcksl1: acts upstream of or within, IDA (positively regulates cell population proliferation) PMID:17688421
- Mdm4: acts upstream of or within, IMP PMID:14712235
- Mecp2: acts upstream of or within, IMP (positively regulates cell population proliferation) PMID:15939091
- Med1: acts upstream of or within, IMP PMID:10882104
- Mir24-1: acts upstream of or within, IDA PMID:24824656
- Mir24-2: acts upstream of or within, IMP PMID:24824656
- Mta3: acts upstream of or within, IMP (positively regulates cell population proliferation) PMID:22075476
- Myc: acts upstream of or within, IDA PMID:12235125; IDA PMID:14517295; IGI with Apc (positively regulates cell population proliferation) PMID:17596282; ISO PMID:15994933 | involved in, IBA; ISO
- Mycn: acts upstream of or within, IMP (positively regulates cell population proliferation) PMID:15716345
- Myocd: acts upstream of or within, IDA PMID:11439182
- Mzb1: involved in, IDA PMID:21688198; ISO
- Nanog: acts upstream of or within, IDA PMID:16259959 | involved in, IEA
- Nkx2-5: acts upstream of or within, IGI with Nkx2-6 (positively regulates cell population proliferation) PMID:11390666
- Nkx2-6: acts upstream of or within, IGI with Nkx2-5 (positively regulates cell population proliferation) PMID:11390666
- Nodal: acts upstream of or within, IMP (positively regulates cell population proliferation) PMID:15004567
- Notch1: acts upstream of or within, IGI with Fgf2 (positively regulates cell population proliferation) PMID:15509736 | involved in, IEA; ISO
- Notch2: acts upstream of or within, IMP (positively regulates cell population proliferation) PMID:23676271 | involved in, IEA
- Npm1: acts upstream of or within, IDA PMID:18809582; IMP PMID:18809582 | involved in, IEA; ISO
- Nr2e1: acts upstream of or within, IMP (positively regulates cell population proliferation) PMID:14702088; IMP (positively regulates cell population proliferation) PMID:16702404
- Ntn1: acts upstream of or within, IMP (positively regulates cell population proliferation) PMID:16481423
- Odc1: acts upstream of or within, IMP (positively regulates cell population proliferation) PMID:16138831
- Osmr: involved in, IBA; ISO
- Osr2: acts upstream of or within, IMP (positively regulates cell population proliferation) PMID:15175245
- Pax3 (paired box 3): acts upstream of or within, IMP (positively regulates cell population proliferation) PMID:10946068 | involved in, IEA
- Pbx1: acts upstream of or within, IMP (positively regulates cell population proliferation) PMID:15944191; IMP (positively regulates cell population proliferation) PMID:22560297
- Pdgfa (platelet derived growth factor, alpha): acts upstream of or within, IMP (positively regulates cell population proliferation) PMID:10331973; ISO | involved in, ISS; IBA; ISO; IEA
- Pdgfb: involved in, ISS; IBA; ISO
